tricarboxylic acid cycle
Canis lupus familiaris, Gene Ontology annotations

A nearly universal metabolic pathway in which the acetyl group of acetyl coenzyme A is effectively oxidized to two CO2 and four pairs of electrons are transferred to coenzymes. The acetyl group combines with oxaloacetate to form citrate, which undergoes successive transformations to isocitrate, 2-oxoglutarate, succinyl-CoA, succinate, fumarate, malate, and oxaloacetate again, thus completing the cycle. In eukaryotes the tricarboxylic acid is confined to the mitochondria. See also glyoxylate cycle.

Identifier: GO:0006099
Synonyms: citric acid cycle; Krebs cycle; oxidative TCA cycle; TCA cycle
Parent terms: is a primary metabolic process; part of aerobic respiration
Child terms with annotated genes: 2-oxoglutarate decarboxylation to succinyl-CoA (3)
Aspect: biological process
Evidence codes: IBA biological aspect of ancestor; IEA electronic annotation

Genes annotated directly (3):
- MDH1B (malate dehydrogenase 1B): involved in, IBA
- IDH2 (isocitrate dehydrogenase (NADP(+)) 2): involved in, IBA
- IDH1 (isocitrate dehydrogenase (NADP(+)) 1): involved in, IBA

Genes annotated directly: involved in, IBA; IEA (6):
A0A8I3PM89, A0A8I3S5A9, OGDH, SDHAF2, SDHD, SUCLG1

Genes annotated directly: involved in, IEA; IBA (11):
A0A8I3PHB7, A0A8I3PJX4, A0A8I3S3J3, DLST, FH, IDH3A, IDH3B, IDH3G, MDH2, SUCLA2, SUCLG2

Genes annotated directly: involved in, IEA (8):
A0A8I3S1H7 ACO2 CS L2HGDH OGDHL SDHA SDHB SDHC

Further genes annotated to more specific terms (1):
DLD
